Organism: Mus musculus
Source: Mouse Genome Informatics, Mammalian Phenotype annotations of single-gene genotypes

Genes whose perturbation gives this phenotype (33):
- Ifih1 (interferon induced with helicase C domain 1): Ifih1<tm1.1Cln>/Ifih1<tm1.1Cln> PMID:28031478
- Hcfc2 (host cell factor C2): Hcfc2<fkls>/Hcfc2<+> PMID:28970238; Hcfc2<fkls>/Hcfc2<fkls> PMID:28970238
- Irak4 (interleukin-1 receptor-associated kinase 4): Irak4<tm1Lix>/Irak4<tm1Lix> PMID:17470642
- Usp20 (ubiquitin specific peptidase 20): Usp20<em1Dalin>/Usp20<em1Dalin> PMID:30814308
- Ifi207 (interferon activated gene 207): Ifi207<em1(IMPC)Wtsi>/Ifi207<em1(IMPC)Wtsi> PMID:38860764
- Ifnar2 (interferon (alpha and beta) receptor 2): Ifnar2<m1Btlr>/Ifnar2<m1Btlr>
- Mavs (mitochondrial antiviral signaling protein): Mavs<tm1Aki>/Mavs<tm1Aki> PMID:16785313; Mavs<tm1Aki>/Mavs<tm1Aki> PMID:18178804; Mavs<tm1Tsc>/Mavs<tm1Tsc> PMID:18439848; 1 more
- Peli1 (pellino 1): Peli1<tm1.1Arte>/Peli1<tm1.1Arte> PMID:22902624
- Zc3h7ait: Zc3h7ait<em1Caox>/Zc3h7ait<em1Caox> PMID:31036902
- Msr1 (macrophage scavenger receptor 1): Msr1<tm1Csk>/Msr1<tm1Csk> PMID:28970238
- Tlr9 (toll-like receptor 9): Tlr9<tm1Aki>/Tlr9<tm1Aki> PMID:17389237; Tlr9<M5Btlr>/Tlr9<+>
- Tradd (TNFRSF1A-associated via death domain): Tradd<tm1.1Mpa>/Tradd<tm1.1Mpa> PMID:18439848
- Nlrc5 (NLR family, CARD domain containing 5): Nlrc5<tm1Itl>/Nlrc5<tm1Itl> PMID:22645137
- Ifnar1 (interferon (alpha and beta) receptor 1): Ifnar1<tm1Agt>/Ifnar1<tm1Agt> PMID:17389237; Ifnar1<m1Btlr>/Ifnar1<m1Btlr>; Ifnar1<m2Btlr>/Ifnar1<m2Btlr>
- Map3k8 (mitogen-activated protein kinase kinase kinase 8): Map3k8<M1Btlr>/Map3k8<M1Btlr>
- Lrrc8e (leucine rich repeat containing 8 family, member E): Lrrc8e<em1Bcgen>/Lrrc8e<em1Bcgen> PMID:32277911
- Irf1 (interferon regulatory factor 1): Irf1<M1Btlr>/Irf1<M1Btlr>
- Dhx58 (DExH-box helicase 58): Dhx58<tm1Gnb>/Dhx58<tm1Gnb> PMID:17475874; Dhx58<tm1Aki>/Dhx58<tm1Aki> PMID:20080593; Dhx58<tm2.1Aki>/Dhx58<tm2.1Aki> PMID:20080593; 1 more
- Arhgef2 (Rho/Rac guanine nucleotide exchange factor 2): Arhgef2<Gt(IST13976A8)Tigm>/Arhgef2<Gt(IST13976A8)Tigm> PMID:24270516
- Tlr3 (toll-like receptor 3): Tlr3<tm1Flv>/Tlr3<tm1Flv> PMID:28970238
- Slc15a4 (solute carrier family 15, member 4): Slc15a4<tm1Tkyo>/Slc15a4<tm1Tkyo> PMID:21277849
- Ticam1 (TIR domain containing adaptor molecule 1): Ticam1<tm1Aki>/Ticam1<tm1Aki> PMID:18178804
- Cd200r1 (CD200 receptor 1): Cd200r1<tm1Eakj>/Cd200r1<tm1Eakj> PMID:23082204
- Tlr4 (toll-like receptor 4): Tlr4<Lps-3Btlr>/Tlr4<Lps-3Btlr>; Tlr4<Lps-3Btlr>/Tlr4<+>
- Trim14 (tripartite motif-containing 14): Trim14<em1Rfw>/Trim14<em1Rfw> PMID:27666593
- Trim65 (tripartite motif-containing 65): Trim65<em1Cya>/Trim65<em1Cya> PMID:28031478; Trim65<em2Cya>/Trim65<em2Cya> PMID:28031478; Trim65<em3Cya>/Trim65<em3Cya> PMID:28031478
- Rsad2 (radical S-adenosyl methionine domain containing 2): Rsad2<tm1Aki>/Rsad2<tm1Aki> PMID:21435586
- Mex3c (mex3 RNA binding family member C): Mex3c<tm1Aki>/Mex3c<tm1Aki> PMID:24706898
- Tbk1 (TANK-binding kinase 1): Tbk1<tm1.1Lex>/Tbk1<tm1.1Lex> PMID:20651301
- Ifi204 (interferon activated gene 204): Ifi204<tm1.1Cjul>/Ifi204<tm1.1Cjul> PMID:29472103
- Tril (TLR4 interactor with leucine-rich repeats): Tril<tm1.1Kaf>/Tril<tm1.1Kaf> PMID:25015823
- Irf7 (interferon regulatory factor 7): Irf7<m1Btlr>/Irf7<m1Btlr>; Irf7<m1Btlr>/Irf7<+>
- Cc2d1a (coiled-coil and C2 domain containing 1A): Cc2d1a<tm1a(KOMP)Wtsi>/Cc2d1a<tm1a(KOMP)Wtsi> PMID:22833682

Phenotype: decreased interferon-beta secretion
reduction in the production or release of one of the type I interferons produced by fibroblasts in response to stimulation by live or inactivated virus or by double-stranded RNA with antiviral, antiproliferative, and immunomodulating activity
Identifier: MP:0008565
Synonyms: decreased beta-IFN secretion; decreased beta-interferon secretion; decreased IFN-beta secretion; reduced beta-IFN secretion; reduced beta-interferon secretion; reduced IFN-beta secretion
Parent terms: is a abnormal interferon-beta secretion; is a decreased interferon type I secretion
